# autosomal dominant intellectual developmental disorder 46

Organism: Rattus norvegicus
Source: Rat Genome Database disease ontology annotations
Evidence codes: ISO sequence orthology

An autosomal dominant intellectual developmental disorder that has material basis in heterozygous mutation in the KCNQ5 gene on chromosome 6q14.

Genes annotated directly (1):
- Kcnq5 (potassium voltage-gated channel subfamily Q member 5): ISO from OMIM; ISO from ClinVar PMID:25741868

Identifier: DOID:0080237
Synonyms: autosomal dominant mental retardation 46; INTELLECTUAL DISABILITY, AUTOSOMAL DOMINANT 46; KCNQ5-RELATED CONDITION; MRD46
Parent terms: is a autosomal dominant intellectual developmental disorder
